extracellular vesicle biogenesis (GO:0140112)
Mus musculus, miEAA, GO Annotations indirect mature

microRNAs (1):
mmu-miR-181a-5p
